microRNA set: detoxification of nitrogen compound (GO:0051410)
Species: Homo sapiens
Database: miEAA, GO Annotations indirect mature

microRNAs (25):
hsa-miR-4516 hsa-miR-5703 hsa-miR-100-5p hsa-miR-6881-3p hsa-miR-5003-3p hsa-miR-6792-3p hsa-miR-627-3p hsa-miR-4793-5p hsa-miR-6875-3p hsa-miR-4659b-3p hsa-miR-942-5p hsa-miR-513b-3p hsa-miR-4668-5p hsa-miR-5196-3p hsa-miR-34b-3p hsa-miR-4434 hsa-miR-1236-3p hsa-miR-4691-5p hsa-miR-4428 hsa-miR-4279 hsa-miR-26b-5p hsa-miR-877-3p hsa-miR-155-5p hsa-miR-140-3p hsa-miR-4659a-3p
